Organism: Homo sapiens
Source: ChEA3 tissue library, muscle
Content: genes co-expressed with the factor in samples of this tissue

Co-expressed genes (300):
TRPM7, ZBTB37, ZNF141, TBCK, ATAD2B, DENND4C, RSPH3, ATP6V0A2, ZC3H14, PLEKHA5, SSBP2, CEP295, ZNF382, DMXL1, CREBRF, ATM, SCAI, ZNF8, IFT81, GDAP2, VPS13B, ZFYVE16, AFG2A, ARHGAP5, MGA,
PRDM5, TMEM67, FAM135A, FER, ERCC6L2, GAPVD1, S100PBP, CPLANE1, ZNF329, CENPC, SMAD2, TMEM116, ATRX, SHPRH, PRXL2C, AGO3, ZNF254, ANKRD36, ZNF234, MPHOSPH9, NPAT, SYDE2, EFCAB13, PHIP, HEATR5B,
USP34, ZNF544, ZNF616, BAZ2B, ZNF451, RAPGEF2, GPALPP1, PHF3, BRWD1, ZNF283, REV3L, SLC25A21, ZNF292, SBF2, SANBR, ZFP14, NF1, ARFGEF1, ZNF431, ITSN2, VPS54, BMPR1A, RAPGEF6, CRLF3, RNF19A,
SLK, AASS, PRSS27, ZNF483, RANBP17, ZNF430, MALT1, ANKRD36B, UBR1, ZNF426, CC2D2A, LCORL, FBXO38, ZNF148, RICTOR, ZFP30, NPHP3, CEP192, VPS13C, FBXO22, GATAD1, SETX, RABGAP1L, BIRC6, ZNF557,
ZNF347, DGKH, BLTP1, PHC3, LRBA, AC010287.1, TOR1AIP2, ZNF570, CEP97, MAGI3, DOP1A, ZNF644, MYCBPAP, SCAF11, SENP6, PLEKHA1, MBD5, DGKE, ZNF440, ZNF615, UBR5, ANKRD36C, ZNF714, ESCO1, BDP1,
ZMYM6, ARID2, KDM4C, HACE1, ZNF264, ARHGEF12, MPDZ, KRABD5, BMP2K, ZNF626, MAGI2, NBEAL1, ZNF439, SCLT1, CRYBG3, IL12RB1, MCM9, CCDC66, UTRN, ZNF320, SPG11, ZNF606, TRAPPC2, USP37, RP11-33B1.1,
POFUT3, CHD9, LMBR1, BPTF, ZNF765, ARFGEF2, RSBN1L, ANGEL2, ALMS1, SLC60A2, SLC16A7, ZNF791, TMEM135, ZNF567, ZNF83, STRN, MKLN1, ZMYM2, ZNF724, ZNF81, INTS6, ZBTB3, POLI, ZDHHC21, POLK,
TBL1XR1, OTULIN, CCDC144CP, NAPG, NCOA2, XRN1, TMEM106B, FNIP1, ICE2, LPAL2, KIDINS220, RP11-849H4.2, ZNF43, ATF7IP2, LRIG2, CARF, PIK3C3, ZNF808, DDX6, LONP2, ZNF850, APLF, TMEM161B, KIAA1958, ZNF766,
ARID4B, AC009967.3, PXYLP1, ZNF563, HSPD1P11, ZNF737, NIPBL, ZNF611, ZNF529, H2BC26, ZNF674, FAM227A, MRPL42, ZNF44, LNPEP, SPATA7, ZNF225, FBXL20, SEPSECS, FRYL, CLEC2D, ZNF708, L3MBTL4, TMEM52B, KANSL1L,
ZNF587, ZNF660, BRAF, ZNF665, ZNF675, USP8, EPB41L4A, THADA, CYP3A43, ZNF713, RP11-9J18.1, PPP6R3, COG5, INTS2, SGK3, ZNF490, RSF1, SLFN13, ALG9, MLH3, ZNF233, PCDHA9, LRRC57, ANKRD17, KIAA0825,
ZNF506, WDFY3, WDR17, ZNF546, PLD1, RANBP2, VIRMA, ZNF548, SPICE1, SUDS3, PIKFYVE, ZNF630, ZNF780A, PAPOLG, FBXL2, ZBTB25, GK5, JMY, RP11-454F8.2, ZNF124, MON2, FPGT-TNNI3K, AP3B2, MYO9A, RP11-124L9.1,
PTBP2, CNTLN, RP11-2I17.1, AGBL4, CNKSR3, ZNF268, ATR, ZNF814, GSDMA, ZNF121, MTX3, TRIP11, APPBP2, ERBIN, DNAI4, WFDC11, RP11-551L14.4, MDM4, RP11-705C15.2, PLA2G2D, NBAS, ARHGEF9, SNX29P2, BCAS4, SENP7

Transcription factor: SETDB2 (SET domain bifurcated histone lysine methyltransferase 2)
